GO term: regulation of mitotic cell cycle phase transition
Species: Xenopus tropicalis
Database: Gene Ontology annotations
Description: Any process that modulates the frequency, rate or extent of mitotic cell cycle phase transition.
Identifier: GO:1901990
Synonyms: mitotic cell cycle control
Parent terms: is a regulation of mitotic cell cycle; is a regulation of cell cycle phase transition
Regulates: regulates mitotic cell cycle phase transition
Child terms with annotated genes: regulation of exit from mitosis (3); regulation of G2/M transition of mitotic cell cycle (35); regulation of mitotic metaphase/anaphase transition (27); negative regulation of mitotic cell cycle phase transition (55); positive regulation of mitotic cell cycle phase transition (16); regulation of G1/S transition of mitotic cell cycle (23)
Aspect: biological process
Evidence codes: IEA electronic annotation

Genes annotated directly (1):
- mad1l1 (mitotic arrest deficient 1 like 1): acts upstream of or within, IEA

Further genes annotated to more specific terms (89):
- abraxas1 (abraxas 1, BRCA1 A complex subunit)
- anapc11 (anaphase promoting complex subunit 11)
- anapc15 (anaphase promoting complex subunit 15)
- anapc4 (anaphase promoting complex subunit 4)
- anapc5 (anaphase promoting complex subunit 5)
- anapc7 (anaphase promoting complex subunit 7)
- aurkb (aurora kinase B)
- aven (apoptosis, caspase activation inhibitor)
- babam1 (BRISC and BRCA1 A complex member 1)
- babam2 (BRISC and BRCA1 A complex member 2)
- brca1 (breast cancer 1)
- brcc3 (BRCA1/BRCA2-containing complex subunit 3)
- bub1 (BUB1 mitotic checkpoint serine/threonine kinase)
- bub1b (BUB1B, mitotic checkpoint serine/threonine kinase)
- bub3 (BUB3 mitotic checkpoint protein)
- ccnd1 (cyclin D1)
- ccndx (cyclin Dx)
- ccne1 (cyclin E1)
- ccne2 (cyclin E2)
- cdc14a (cell division cycle 14A)
- cdc14b (cell division cycle 14B)
- cdc16 (cell division cycle 16)
- cdc23 (cell division cycle 23)
- cdc25a (cell division cycle 25A)
- cdc25b (cell division cycle 25B)
- cdc25c (cell division cycle 25C)
- cdc6 (cell division cycle 6)
- cdk1 (cyclin-dependent kinase 1)
- cdk2ap2 (cyclin-dependent kinase 2 associated protein 2)
- cdk5rap2 (CDK5 regulatory subunit associated protein 2)
- cdkn1a (cyclin-dependent kinase inhibitor 1A)
- cdkn2b (cyclin-dependent kinase inhibitor 2B)
- cdkn2c (cyclin-dependent kinase inhibitor 2C)
- cenpe (centromere protein E)
- cenpf (centromere protein F)
- chfr (checkpoint with forkhead and ring finger domains, E3 ubiquitin protein ligase)
- clspn (claspin)
- cul3 (cullin 3)
- donson (downstream neighbor of SON)
- dtl (denticleless E3 ubiquitin protein ligase homolog)
- fbxo31 (F-box protein 31)
- fbxo5 (F-box protein 5)
- gpr132 (G protein-coupled receptor 132)
- haspin (histone H3 associated protein kinase)
- hus1 (HUS1 checkpoint clamp component)
- kank2 (KN motif and ankyrin repeat domains 2)
- klhl22 (kelch like family member 22)
- kntc1 (kinetochore associated 1)
- lcmt1 (leucine carboxyl methyltransferase 1)
- LOC100488442 (ankyrin repeat domain-containing protein 63)
- mad2l1 (mitotic arrest deficient 2 like 1)
- mad2l1bp (MAD2L1 binding protein)
- miip (migration and invasion inhibitory protein)
- mre11 (MRE11 homolog, double strand break repair nuclease)
- mtbp (MDM2 binding protein)
- myo16 (myosin XVI)
- nabp2 (nucleic acid binding protein 2)
- nbn (nibrin)
- ndc80 (NDC80 kinetochore complex component)
- nek6 (NIMA-related kinase 6)
- orc1 (origin recognition complex subunit 1)
- pkmyt1 (protein kinase, membrane associated tyrosine/threonine 1)
- plk1 (polo like kinase 1)
- plk3 (polo-like kinase 3)
- plk5 (polo like kinase 5 (inactive))
- psme1 (proteasome activator subunit 1)
- psme2 (proteasome activator subunit 2)
- psme3 (proteasome activator subunit 3)
- rad17 (RAD17 checkpoint clamp loader component)
- rb1 (retinoblastoma 1)
- rbl1 (retinoblastoma-like 1)
- rbl2 (retinoblastoma-like 2)
- ripply2 (ripply transcriptional repressor 2)
- spdl1 (spindle apparatus coiled-coil protein 1)
- stk35l (serine/threonine kinase 35 like)
- tex14 (testis expressed 14, intercellular bridge forming factor)
- ticrr (TOPBP1-interacting checkpoint and replication regulator)
- topbp1 (DNA topoisomerase II binding protein 1)
- ttk (TTK protein kinase)
- uimc1 (ubiquitin interaction motif containing 1)
- wac (WW domain containing adaptor with coiled-coil)
- wee1 (WEE1 G2 checkpoint kinase)
- XB5832479 (provisional ortholog of cell division cycle 25C)
- zfp36l2 (ZFP36 ring finger protein-like 2)
- zfyve19 (zinc finger FYVE domain containing 19)
- znf207 (zinc finger protein 207)
- znf830 (zinc finger protein 830)
- zw10 (zw10 kinetochore protein)
- zwilch (zwilch kinetochore protein)
